Organism: Schizosaccharomyces pombe
Source: Gene Ontology annotations
Aspect: molecular function
Evidence codes: IDA direct assay; IEA electronic annotation; IMP mutant phenotype

Genes annotated directly (1):
- gst3: enables, IMP PMID:12063243; IEA

Shown not to apply (2):
- gpx1: enables, IDA PMID:18162174; IDA PMID:20356456
- gst1: enables, IMP PMID:11513961

GO term: glutathione peroxidase activity
Catalysis of the reaction: 2 glutathione + H2O2 = oxidized glutathione + 2 H2O.
Identifier: GO:0004602
Parent terms: is a peroxidase activity
